Organism: Sus scrofa
Source: Gene Ontology annotations
Aspect: cellular component
Evidence codes: IEA electronic annotation

Genes annotated directly: part of, IEA (4):
IL20, NCK1, IL22RA1, IL20RA

GO term: interleukin-20 receptor complex
A protein complex composed of an alpha and a beta receptor subunit and an interleukin ligand. In human, Interleukin-19, -20 and -24 bind IL20RA/IL20RB receptor subunits and Interleukin-20 and -24 bind IL22RA1/IL20RB receptor subunits.
Identifier: GO:0030876
Synonyms: IL-20 receptor complex
Parent terms: is a plasma membrane signaling receptor complex
